# GOBP_REGULATION_OF_AXON_EXTENSION_INVOLVED_IN_AXON_GUIDANCE

Organism: Homo sapiens
Source: MSigDB 2026.2.Hs, GO biological process

regulation of axon extension involved in axon guidance

Members (11):
BMPR2, CXCL12, DSCAM, MEGF8, NRP1, PLXNA3, PLXNA4, SEMA3A, SEMA5A, SLIT1, VEGFA

Exact source: GO:0048841
